Organism: Rattus norvegicus
Source: miEAA, GO Annotations indirect mature

microRNAs (7):
rno-miR-30b-5p rno-miR-34a-5p rno-miR-21-5p rno-miR-30c-5p rno-miR-30a-5p rno-miR-222-3p rno-miR-181a-5p

microRNA set: negative regulation of proteolysis (GO:0045861)
